Gene list: layer 3 of PaS
Species: Mus musculus (genes given as human orthologs)
Database: Harmonizome dataset Allen Brain Atlas Adult Mouse Brain Tissue Gene Expression Profiles
Set type: tissue
Association: gene-tissue associations by differential expression of gene across tissues
Measurement: gene expression by in situ hybridization

High expression (412):
DPPA2, IL1RAPL2, TMEM255B, CDC25B, PCDHB12, GPCPD1, RPH3AL, TMEM44, HS6ST3, HSD17B6, RXFP1, NUDT19, BRD9, HCAR1, TSLP, WFDC8, FLJ22184, TERF2, TRPV6, SAMD7, SATB1, COX4I2, CD44, OR5AR1, EPHA5,
CDC25C, DCC, GNPDA1, WWOX, PRSS16, SCO1, PLCH1, DSC3, CERCAM, SFRP5, CDRT4, UBXN2B, CTSG, TRIM23, ST3GAL1, ASAP1, PTH2R, TMEM236, DGLUCY, PDE4A, GRM2, PACS1, LHX2, ACOT1, DOK5,
RTF2, TAFA2, UMOD, ZNF729, SLC16A5, AP3B2, NCEH1, CEMIP, PLA2G2D, CPE, RSL24D1, ENTPD8, MTMR7, BMP8A, NUP62, RGS18, SLC25A45, CIP2A, LOC102723545, SLC26A1, VTI1A, NKAP, RNF207, TCF4, XPOT,
KHDRBS3, DNM1L, ATP12A, UBE2I, DDX19A, MYBL1, CDH20, TIPE3, ZAR1, PWWP3B, NOTUM, CNNM3, CRX, GPD2, NAA20, HTR1A, ADCY8, ENOPH1, OXR1, TEX264, VMO1, TOP2B, PODNL1, MAP3K21, SPTBN4,
CPS1, TENT4A, PPIF, FERD3L, KLHL12, RHBDD3, ZBTB33, ZMIZ2, NLRP6, KPNA3, GAPDHS, ESPNL, SLC1A2, MSR1, LOXL2, GAL3ST3, ANGPT1, EFR3A, AGBL4, GNG12, TINAG, POLE, SINHCAF, KHDRBS2, MDP1,
MYADM, GXYLT2, SLC8B1, OS9, CA1, TRMT9B, NPL, YBX3, CD300LF, KLF5, PLA2G15, CDC14A, RIPPLY2, WFS1, PPP1R3B, BNIP3L, IQGAP3, MOV10L1, FOXD3, BMP3, CCL4, PRKRIP1, NECAB1, FSTL4, PSD3,
FBXL3, LRRC56, IPO11, SPATA19, ELL2, MSH4, NDEL1, DKK3, STARD6, RP9, ADCK1, PRLHR, TRPS1, TMEM45B, ATP10A, NOAZFP, CEACAM1, NEUROD6, DNAJB8, SPIB, TRAK2, TENM4, TRIM59, MAPK8, S100G,
DHTKD1, RARG, ARG2, ROGDI, FDX1, GOSR1, TRIAP1, HAAO, PARD6A, SLC30A7, UNCX, POP4, KNG1, DDX25, ALDOA, CDK14, LRRC8B, SLC8A1, ANXA7, ANKRD17, POU5F1, PTPRK, PXDN, ADGRA3, ARX,
PRDX2, AHRR, ARSB, NRP1, DHRS1, KIFBP, HOXD13, VIPR1, PGGT1B, PKDREJ, DBNDD2, IFITM5, MUCL3, RSPO2, KIF2A, EPHA4, TAF9, NR3C2, OMD, SLC25A36, ATRIP, ANKRD12, MAD2L1BP, DDX42, CACNB4,
RCE1, CST6, AGBL1, ADORA1, P2RY6, NT5C1B, LAMA3, PLCXD3, E2F8, YKT6, SLC17A5, ARL11, MRPL55, IL20RB, POLA2, RHCG, TCEAL6, SH3BP2, SLC27A2, TLE4, TRIB2, ZBTB16, ZNF593, IREB2, PGM2,
CPA6, SLMAP, TMC1, RUBCN, PCDHB4, LYSMD2, PINX1, CLDN1, COBLL1, CD34, POLR2C, UNC13B, SYNJ1, KLK7, NGF, GALNT18, DKK1, DTYMK, SSMEM1, FIZ1, BRINP3, TPPP, OXGR1, ANKLE2, ATP10B,
PRRG1, LTN1, XRCC3, ZNF655, LOXL4, PXMP2, MACROD2, MYBPC1, POLR1E, CD7, BNIP1, KLHL42, RLF, FAM13C, TPK1, TCEAL5, TBC1D24, SLC36A2, MRPL11, CPLX3, PAIP1, A4GNT, GTF2H4, PLEKHN1, ABCA6,
UBE2Q1, SFXN3, IGDCC3, PTPRE, MAFB, ARMCX1, NFKBID, CCNG1, ABCB6, H1-0, SPINT1, UBE2L6, PPP4R3B, TRHDE, ABCB7, IER5, DSG2, IRAK4, BIK, SLC16A12, ZNF473, MAPK10, PKIB, DPCD, RAG1,
SOBP, SNRNP27, CRYZL1, MAMSTR, EXOC3L1, HDAC4, ZC3H12A, VAMP2, MRPS24, MRPL37, RNF212, OR56A3, PCDHA1, RETREG3, NSG2, NCALD, IL31RA, GPR33, TMEM221, GABRA5, OR6A2, EFNB1, PCBD2, TBX4, PKHD1L1,
CYTL1, NTSR2, MDGA2, RAB20, TNPO3, RASSF10, COA5, EXOSC6, SBDS, NRAS, NAA16, VPS26A, CHSY3, VDAC1, CDK2, SPATC1, IPMK, UBIAD1, SYT14, VIP, CCN1, R3HDM2, KCNIP3, TMEM229A, HIGD2A,
ABCA8, CNTNAP3, FGF7, PRG2, CHGB, TGIF2LX, TLX1, CSPG5, GPR161, SCAI, PHRF1, OR11L1, WDSUB1, FBXW7, L3MBTL3, TMEM38A, AP1M2, METRNL, FYB2, CSF3R, CHMP2B, ANKRD33B, LLPH, TSSC4, NUDCD3,
ZNF112, EDAR, CYP8B1, ZBTB43, CBLN3, DENND1C, OSBPL11, PABPN1L, UCHL5, SLAMF6, PTPRN2, SLC25A44

Low expression (409):
CREBZF, CYTH2, CASP8AP2, MUSK, HAPSTR1, FCAMR, ADHFE1, OC90, ANKFN1, EHD2, MESD, RAB37, TBC1D10C, NSUN4, SLC25A25, FAM209B, NOXRED1, RLBP1, CLCA2, UFSP1, CFAP54, ZFAND2B, NRIP2, RPP30, EFHC2,
UPK3B, SARDH, EPO, UBE2O, ADGRF5, ZBTB5, PPM1N, LMOD2, H1-3, ELOF1, SRPK3, DCLRE1B, MYCBPAP, RGS9BP, DSCAM, PAPPA2, CCL11, HGS, ERP27, SPZ1, MOSMO, PHF6, GPX2, TAPBP, ISL2,
CHORDC1, OASL, LIN54, LANCL3, LOC101929469, BMX, MMP15, CLEC4D, TASP1, CDR2, MXD3, RAD51B, PARN, KPNA7, PTRHD1, SHLD1, GNG7, C1orf174, TRIP11, FBXO24, EOMES, YTHDC1, SLC25A34, FAM227B, SPAG7,
NAT1, DERL3, RASIP1, SPTSSA, WDFY4, NFATC1, AVIL, ITGAM, SURF4, UNG, SLC35A3, NLRP9, PSTPIP1, CFAP161, GLYAT, ASPN, FAM228A, EXOC6, RBM5, FBP1, MEIOB, TAS2R16, DRD5, ZFHX3, NAA80,
ZCRB1, PTBP2, TJP3, PIK3R4, PSMG2, PDE6H, TMEM67, MMEL1, ALOX5, CDKL1, KLHDC8B, ISCU, DYDC2, CST8, TAFA4, MBD4, B4GALNT2, TBC1D23, FGGY, ITPKB, SYT15, MIA2, CPSF2, ASB11, METTL21A,
ZNF14, GSTCD, GKAP1, SOX15, ZNF217, TMEM79, HAPLN2, TRIM26, RASSF6, CD53, LYPLAL1, CDH3, LARS2, CASR, PLEKHM3, SPPL2C, PKN2, SLC22A24, UPK1B, PAQR5, RAB8A, ENPP4, FTMT, PIGV, MMP1,
TXNDC8, CHST7, SSBP1, NFATC2, OSTC, RHOC, OR2B11, VWDE, SOX5, CLDN12, DNAH8, UPP2, LIPT2, MED28, VPS4B, LRRC8C, RTN4IP1, ZDHHC12, C16orf54, DRC11, PGK1, SHC1, PM20D2, NANOS1, TOP3A,
PKD2L2, NHSL1, CNDP1, PRDM14, LRRC61, CAPN5, ERI1, PPP4C, TREX1, FMNL3, PTGDR2, BANK1, MS4A7, TGDS, DET1, ART3, AP1AR, TEX46, EIF4G1, KANK3, PRKCH, UQCRC2, TSSK4, SLC51A, ZNF518B,
EAF2, ENO4, RASA4, KIZ, CCDC51, MRPL19, ZBTB7B, RUSF1, SCN10A, ARMCX6, PTK6, NUP93, FFAR4, CD5L, ZNF32, UBE2V2, PLIN3, OR10Q1, RRM2B, ATP11C, QNG1, PLCE1, LRIF1, ZNF462, TFPI,
TRPM1, SLC5A9, FAM170B, POLDIP3, STK31, TLL2, SCARA5, DRAXIN, COA8, ZBTB25, NRROS, TKT, CEP89, MRPL41, CA8, CHAF1A, LRRC27, PGRMC2, FARSA, ENTPD2, IL15RA, TCF15, KLF1, PRCC, DNAI2,
NXNL2, PRDX5, IFT122, LSM14B, GGH, MRGPRX2, PPP4R1, CCDC66, BMPR1B, TBK1, TMC4, GPATCH11, METTL15, DAZAP2, PTTG1IP, PLEKHG4, TMF1, RASL11A, SOS2, TSPAN7, ACRV1, COL6A6, COL9A2, WDR35, GUCY2D,
P2RY13, TAS2R42, SBK3, ZNF205, ITGAX, SUCO, ZHX1, TEDC1, FAM78B, ZMPSTE24, ANGEL2, MYH10, CCDC89, RBPJ, STOML2, CTF1, NHLRC2, TBXA2R, DNAJC25, SIGIRR, SLC18A2, GIP, CACNA1C, PBDC1, TRIM39,
NDUFAF1, EVX1, SMAD2, PDPN, SLC5A12, DNAH1, TCERG1L, FAM161A, WDR55, FPGS, TJP1, TSLIG1, CDKL4, BCL2, RTP1, TPRG1L, TMEM102, DYNLT5, IFNGR1, SKP1, PMEL, FIG4, CRPPA, GNL3L, PAFAH2,
RAD50, MTOR, RBBP6, MAB21L2, CDV3, CLCN1, NAT8B, RIOK1, RPE65, RIT1, SGPP1, TAS1R3, MEOX2, VCPKMT, NPB, TBX2, GPR183, ITGA9, TNFSF13B, PCYOX1L, CTNS, AATF, TMIGD1, LDLR, TLR5,
IBSP, EBP, CDCA8, S100A4, ZNF23, CACUL1, DCX, MAEL, SYNPO2L, ORAI1, TRPM3, DYNC1H1, NOL4L, ZNF454, ZNF667, TMEM250, LRCOL1, DNAH10, TMBIM1, DNAJB4, PITX1, ZZZ3, ITGAL, CCDC47, COX19,
FRS3, NCF1, DGUOK, PAX2, TMEM209, CYB561D2, PAK2, RNF152, IBTK, RPL8, NAV1, CDCA4, SLC5A8, BCL2L13, SLC38A10, FXR1, FOLR2, OLIG3, TAFA5, UGT1A4, NRSN1, LRRC30, TM9SF4, PIK3IP1, DPF3,
TMEM208, C14orf119, LMO1, TIMM23, DTWD2, TSTD2, VWA3A, BOK, NT5C1A
